Naive CD4+ T cell, Liver, Hepatocellular Cancer
Homo sapiens, CellMarker 2.0

Cell Ontology: CL:0000895
Papers: Single-cell immune signature for detecting early-stage HCC and early assessing anti-PD-1 immunotherapy efficacy. Journal for immunotherapy of cancer 2022 (PMID 35101942)
Tissue: Liver
Condition: Hepatocellular Cancer

Marker genes (2):
- CD45RA: experiment (PMID 35101942)
- CCR7 (C-C motif chemokine receptor 7): experiment (PMID 35101942)
